Organism: Mus musculus
Source: Rat Genome Database disease ontology annotations
Evidence codes: IMP mutant phenotype

Genes annotated directly (1):
- Ido1 (indoleamine 2,3-dioxygenase 1): IMP PMID:20385761

Disease: pneumonic tularemia
A tularemia that is located in lungs. The bacteria are transmitted by breathing dusts or aerosols containing the organisms. The infection has symptom cough, has symptom chest has symptom pain, and has symptom difficulty breathing.
Identifier: DOID:2122
Synonyms: bronchopneumonic tularemia; pneumonic tularaemia; pulmonary tularemia
Parent terms: is a tularemia; is a Bacterial Lung Diseases
